magnesium ion transport
Candida dubliniensis CD36, Gene Ontology annotations

The directed movement of magnesium (Mg) ions into, out of or within a cell, or between cells, by means of some agent such as a transporter or pore.

Identifier: GO:0015693
Parent terms: is a metal ion transport
Child terms with annotated genes: magnesium ion transmembrane transport (2)
Aspect: biological process
Evidence codes: IEA electronic annotation

Genes annotated directly (2):
- CD36_24640 (uncharacterized protein): acts upstream of or within, IEA
- CD36_19320 (uncharacterized protein): acts upstream of or within, IEA

Further genes annotated to more specific terms (2):
- ALR1 (Mg(2+) transporter)
- MNR2 (putative Mg(2+) transporter)
